positive regulation of sprouting of injured axon
Mus musculus, Gene Ontology annotations

Any process that activates, maintains or increases the rate of sprouting of an injured axon.

Identifier: GO:0048687
Synonyms: up regulation of sprouting of injured axon; up-regulation of sprouting of injured axon; upregulation of sprouting of injured axon
Parent terms: is a positive regulation of cell growth; is a positive regulation of developmental growth; is a positive regulation of axon regeneration; is a regulation of sprouting of injured axon
Regulates: positively regulates sprouting of injured axon
Child terms with annotated genes: positive regulation of axon extension involved in regeneration (2); positive regulation of collateral sprouting of injured axon (2)
Aspect: biological process
Evidence codes: ISO sequence orthology

Genes annotated directly (1):
- Pum2 (pumilio RNA-binding family member 2): involved in, ISO

Further genes annotated to more specific terms (3):
- Ntrk3 (neurotrophic tyrosine kinase, receptor, type 3)
- Rtn4 (reticulon 4)
- Lrp1 (low density lipoprotein receptor-related protein 1)
